abnormal interleukin-6 secretion
Mus musculus, Mouse Genome Informatics, Mammalian Phenotype annotations of single-gene genotypes

anomaly in the production or release of a cytokine that stimulates the growth and differentiation of B-cells and is also a growth factor for hybridomas and plasmacytomas, and is produced by many different cells including T-cells, monocytes and fibroblasts

Identifier: MP:0008704
Synonyms: abnormal B cell stimulatory factor-2 secretion; abnormal B-cell differentiation factor secretion; abnormal B-cell differentiation factor-2 secretion; abnormal B-cell stimulatory factor 2 secretion; abnormal B-cell stimulatory factor-2 secretion; abnormal BSF-2 secretion
Parent terms: is a abnormal interleukin secretion
Child terms with annotated genes: increased interleukin-6 secretion (93); decreased interleukin-6 secretion (95)

Genes whose perturbation gives this phenotype (6):
- P2rx7 (purinergic receptor P2X, ligand-gated ion channel, 7): P2rx7<tm1Gab>/P2rx7<tm1Gab> PMID:11016935
- Sh3bp2 (SH3-domain binding protein 2): Sh3bp2<tm1Rtpl>/Sh3bp2<tm1Rtpl> PMID:25705883
- Tarm1 (T cell-interacting, activating receptor on myeloid cells 1): Tarm1<tm1Yiw>/Tarm1<tm1Yiw> PMID:33397982
- Il6 (interleukin 6): Il6<tm1Kopf>/Il6<tm1Kopf> PMID:16581004
- Nfkbib (nuclear factor of kappa light polypeptide gene enhancer in B cells inhibitor, beta): Nfkbib<tm1.2Rsch>/Nfkbib<tm1.2Rsch> PMID:20975042
- Il1b (interleukin 1 beta): Il1b<tm1Lvp>/Il1b<tm1Lvp> PMID:7621081

Further genes annotated to more specific terms (180):
Abhd16a, Acp1, Adora2b, Aire, Alox8, Apoe, Arrb2, Ash1l, Atg9a, AW112010, Azi2, B3gnt2, Bag4, Card9, Cblb, Cc2d1a, Ccr2, Ccr5, Cd14, Cd200r1, Cd36, Cd44, Cd6, Clec4d, Clec4e,
Clec4n, Clic4, Cnpy3, Coro1a, Cul5, Cxcl5, Ddx46, Dgkz, Dhx58, Dmd, Dpp3, Dusp1, Dusp4, F3, Fam76b, Fastk, Fcer1g, Fcmr, Fos, Gadd45b, Gnptab, Gpr108, Grn, Gstt2, Hspa1b,
Hspb1, Ido1, Ido2, Ifi204, Ifih1, Ifit2, Ifnar1, Ifngr1, Ikbkb, Ikbkg, Il12rb2, Il17b, Il17ra, Il17rb, Il19, Il1r1, Il1rap, Il33, Il6st, Ing4, Irak2, Irak3, Irak4, Irf5, Klhdc10,
Lep, Lepr, Lgals3, Lgmn, Ly96, Map3k8, Map4k1, Marchf2, Mavs, Mbtps1, Mex3c, Mir146, Mir155, Mmp28, Mog, Mtdh, Myd88, N4bp1, Nampt, Nckap1l, Ncoa3, Ndrg2, Nfkb1, Nfkbid, Nfkbiz,
Nlrc5, Nlrx1, Nod1, Nod2, Notch2, Pbk, Peli1, Pglyrp1, Pglyrp2, Pglyrp3, Pglyrp4, Pik3cg, Pim2, Pla2g2d, Pld3, Pomc, Ppargc1a, Prdx5, Prkcd, Rabgef1, Retnla, Rhbdd1, Rhbdd3, Ripk2, Rnf122,
Selenok, Sgms1, Sh2d3c, Sigirr, Siglec1, Slc15a4, Slc29a2, Slc37a2, Slfn8, Slpi, Smad3, Smcr8, Socs4, Sod1, Spink7, Sqstm1, Stim1, Stk38, Tank, Tbk1, Ticam1, Ticam2, Tirap, Tlr1, Tlr2,
Tlr4, Tlr5, Tlr6, Tlr8, Tmem106a, Tnfaip3, Tnfaip8, Tnfaip8l2, Tnfrsf14, Tnfrsf1a, Tnfsf11, Tnip1, Tollip, Tradd, Traf3ip2, Traf6, Trafd1, Tril, Trim8, Trpv1, Tyrobp, Unc93b1, Usp13, Usp18, Usp25,
Usp49, Vdr, Zc3h12a, Zc3h12d, Zc3h7ait
